Organism: Saccharomyces cerevisiae S288C
Source: Alliance of Genome Resources disease annotations
Evidence codes: IEA electronic annotation

Associated genes (3):
- AIM14 (putative metalloreductase): marker via orthology, IEA based on DUOX2 (Hsa)
- FRE8 (putative ferric-chelate reductase): marker via orthology, IEA based on DUOX2 (Hsa)
- FRE5 (putative ferric-chelate reductase): marker via orthology, IEA based on DUOX2 (Hsa)

Disease: cholera
A primary bacterial infectious disease that is described as an acute, diarrheal illness caused by infection of the intestine with the bacterium Vibrio cholerae, which is characterized by profuse watery diarrhea, vomiting, leg cramps, circulatory collapse and shock.
Identifier: DOID:1498
Synonyms: cholera due to Vibrio cholerae; choleras; cholera - Vibrio cholerae; Vibrio cholerae
Parent terms: is a primary bacterial infectious disease; is a Vibrio Infections
